Bovine respiratory syncytial virus (strain RB94): curated Gene Ontology annotations
Source: UniProt-GOA
Evidence codes: ISS sequence or structural similarity

extracellular region (cellular component, GO:0005576)
- G (Major surface glycoprotein G): located in, ISS

host cell Golgi membrane (cellular component, GO:0044178)
- F (Fusion glycoprotein F0): located in, ISS

host cell cytoplasm (cellular component, GO:0030430)
- N (Nucleoprotein): located in, ISS

host cell plasma membrane (cellular component, GO:0020002)
- F: located in, ISS
- G: located in, ISS

virion membrane (cellular component, GO:0055036)
- F: located in, ISS
- G: located in, ISS
